2022-09-05 00:00:00
Homo sapiens, miEAA, miRTarBase mature

microRNAs (4):
hsa-miR-5587-3p, hsa-miR-4290, hsa-miR-371b-3p, hsa-miR-1825
